tRNA-uridine 2-sulfurtransferase activity
Danio rerio, ZFIN single-gene phenotypes, by affected structure or process

Catalysis of the reaction: AH2 + ATP + S-sulfanyl-L-cysteinyl-[protein] + uridine(34) in tRNA = 2-thiouridine(34) in tRNA + A + AMP + diphosphate + H+ + L-cysteinyl-[protein].

Identifier: GO:0103016
Parent terms: is a sulfurtransferase activity; is a catalytic activity, acting on a tRNA
Aspect: molecular function

Genes whose perturbation gives this phenotype (1):
- trmu (tRNA 5-methylaminomethyl-2-thiouridylate methyltransferase): (disrupted) trmu<zf3047/zf3047> ZDB-PUB-180824-10
